Compounds and their targets, DrugCentral
Organism: Bos taurus
Each line gives the genes, then the name.

Beta-adrenergic receptor kinase 1 (GRK2; pIC50 5.89; kinase) -> paroxetine
Adenosine deaminase (ADA; pKi 11; enzyme) -> pentostatin
Cerebral cortex alpha adrenergic receptor (ADRA1A|ADRA2A; pIC50 7.39; gpcr) -> pergolide
D(2) dopamine receptor (DRD2; pIC50 7.32; gpcr) -> pergolide
Dopamine receptor (DRD2|DRD1; pIC50 7.74; gpcr) -> pergolide
Acetylcholinesterase (ACHE; pIC50 5.15; enzyme) -> periciazine
Alpha-1A adrenergic receptor (ADRA1A; pKi 8.17; gpcr) -> phentolamine
Alpha-2A adrenergic receptor (ADRA2A; pKi 9.03; gpcr) -> phentolamine
Intestinal alkaline phosphatase (ALPI; pIC50 4.1; enzyme) -> phenylalanine
Alpha-1A adrenergic receptor (ADRA1A; pKi 6.03; gpcr) -> phenylephrine
Acetylcholinesterase (ACHE; pIC50 7.52; enzyme) -> physostigmine
Type-1 angiotensin II receptor (AGTR1; pIC50 4.77; gpcr) -> pimobendan
D(2) dopamine receptor (DRD2; pKi 9.22; gpcr) -> pimozide
Muscarinic receptor M1 (Q8WMX0; pKi 8.44; gpcr) -> pirenzepine
Cyclooxygenase (PTGS1|PTGS2; pIC50 4.19; enzyme) -> piroxicam
Tubulin (TUBB2B; pIC50 6.34; structural) -> podophyllotoxin
Intestinal alkaline phosphatase (ALPI; pIC50 5.62; enzyme) -> potassium phosphate, monobasic
Beta-2 adrenergic receptor (ADRB2; pKd 4.69; gpcr) -> practolol
D(2) dopamine receptor (DRD2; pKd 8.8; gpcr) -> pramipexole
Alpha-1A adrenergic receptor (ADRA1A; pKi 9.77; gpcr) -> prazosin
Alpha-2A adrenergic receptor (ADRA2A; pKi 6.97; gpcr) -> prazosin
Beta-2 adrenergic receptor (ADRB2; pKd 5.97; gpcr) -> prenalterol
Calmodulin (CALM; pKd 6.3; cytosolic other) -> prenylamine
Acetylcholinesterase (ACHE; pKi 6; enzyme) -> procainamide
Progesterone receptor (PGR; pKi 8.441; transcription factor) -> progesterone
Dopamine receptor (DRD2|DRD1; pIC50 6.89; gpcr) -> promazine
Calmodulin (CALM; pKd 4.3; cytosolic other) -> promethazine
Beta-2 adrenergic receptor (ADRB2; pKd 6.8; gpcr) -> pronetalol
Beta-2 adrenergic receptor (ADRB2; pKd 9.05; gpcr) -> propranolol
Cyclooxygenase (PTGS1|PTGS2; pIC50 7.15; enzyme) -> proquazone
Acetylcholinesterase (ACHE; pKi 4.71; enzyme) -> pyridostigmine
Dihydrofolate reductase (DHFR; pIC50 7; enzyme) -> pyrimethamine
Aldose reductase (AKR1B1; pIC50 5.55; enzyme) -> quercetin
Amine oxidase [flavin-containing] A (MAOA; pIC50 8; enzyme) -> quercetin
Amine oxidase [flavin-containing] B (MAOB; pIC50 4.7; enzyme) -> quercetin
Cationic trypsin (P00760; pIC50 5.15; enzyme) -> quercetin
Lactoperoxidase (LPO; pIC50 5.21; enzyme) -> quercetin
Xanthine dehydrogenase/oxidase (XDH; pKi 5.92; enzyme) -> quercetin
Dopamine receptor (DRD2|DRD1; pIC50 7.72; gpcr) -> quinagolide
Synaptic vesicular amine transporter (SLC18A2; pKi 9; transporter) -> reserpine
